Gene list: utp
Species: Homo sapiens
Database: Harmonizome dataset GeneRIF Biological Term Annotations
Description: A pyrimidine ribonucleoside 5'-triphosphate having uracil as the nucleobase. (Chemical Entities of Biological Interest Ontology, CHEBI_15713)
Set type: biological term
Association: gene-biological term associations from literature-supported statements describing functions of genes
Measurement: association by literature curation

Genes (15):
- P2RY6 (pyrimidinergic receptor P2Y6)
- PIK3CG (phosphatidylinositol-4,5-bisphosphate 3-kinase catalytic subunit gamma)
- PDZK1 (PDZ domain containing 1)
- CFTR (CF transmembrane conductance regulator)
- SLC26A3 (solute carrier family 26 member 3)
- CASP3 (caspase 3)
- STIM1 (stromal interaction molecule 1)
- P2RY4 (pyrimidinergic receptor P2Y4)
- CASP9 (caspase 9)
- ABCA4 (ATP binding cassette subfamily A member 4)
- IGF1 (insulin like growth factor 1)
- P2RY2 (purinergic receptor P2Y2)
- PRKCD (protein kinase C delta)
- CCL20 (C-C motif chemokine ligand 20)
- NOS2 (nitric oxide synthase 2)
